# ZNF77 (zinc finger protein 77)

Organism: Homo sapiens
Source: ChEA3 tissue library, hematopoietic
Content: genes co-expressed with the factor in samples of this tissue

Co-expressed genes (300):
SCN5A, AC109631.1, LL0YNC03-29C1.1, RP13-383K5.4, RP11-307I2.1, H2AZP6, GSTT2B, CYCSP29, AP004290.1, HNRNPCP7, OR14K1, AC003002.6, CTC-463N11.1, RP11-528A10.2, RP11-430L17.1, RP11-98D18.7, RP11-1057N3.2, RPS3AP1, SLC25A39P1, ISCA1P2, VIRMA, NKAIN1P1, NIPA2P5, RP11-728D14.6, ZSCAN16,
AC145212.2, RP11-166O4.4, RP11-737O24.3, ARHGEF26, RPGRIP1L, CSTF3, FNDC11, CTRL, RP11-589F5.4, RP11-571M6.15, RP11-236P24.1, BCO2, RP11-98J23.2, LL0XNC01-16G2.1, RP11-616K22.1, AC017078.1, RP11-398J16.1, EQTN, HMGB3P30, FBXW4P1, GHRH, NEUROG2, LETM1P2, CH17-39B16.5, PKN3,
ZNF425, RP11-686D22.10, WASF3, CEP170P1, HMGN1P8, OGFOD1P1, PRADC1, PMM1, NOC2LP2, COL6A5, ENOSF1, AC009299.5, ZNF584, RP11-341D18.5, RP11-314A15.2, METTL8, CCT6A3P, SFRP5, NPHP3-ACAD11, FAM78B, WIPF3, ZBTB5, CTD-2547E10.3, HMGA1P2, CEP104,
PRSS3P1, H3C9P, MTCO1P27, BTBD10P1, SEPTIN10P1, ADAMTS13, RP1-34B20.4, LRRC37A3, RPS6P7, VN2R17P, EARS2, MKS1, ABCA10, AP000857.2, GNL3L, GALK2, ADAMTS3, RP11-963H4.2, RP11-439M15.1, OR6R1P, SMARCE1P6, SEMA4B, AC004920.2, OR1I1, RP11-2G1.2,
ADORA2B, SLC22A23, RARRES1, MORC1, HCG4P7, OR2G1P, RP11-200A13.3, WBP2P1, EHHADH, RP11-145E5.5, USP7, ACVR2A, PGLYRP4, SAMD8, RP11-345J4.1, CYP26B1, PTS, ZNF549, CHAD, RPL14P5, RP11-798K23.5, FBXL17, RP3-477O4.5, CALY, OXNAD1,
LARP4B, MED27, DR1, CHD1, COX18, ZNF623, IPPK, WHAMMP3, AC092638.1, PABPC4L, RPL39P6, ATP7B, RPL23AP12, OR9H1, AC010967.1, KCNAB1, ORC5, CNTN5, ZBTB35, DDI2, CLNK, ZNF962P, SLC10A6, RMND5B, KRT86,
KCNMB3, TEKT4, TRIM45, PDGFC, PEX2, USP9YP3, LRRC8B, RPL5, MEF2B, RP11-615J4.4, CTD-2290C23.1, HSPE1P28, SYNGR4, EP300, MFAP2, KLHL24, RPL37P15, RP11-483E23.2, RPL23AP91, BLOC1S3, AFF3, CCDC3, KCNE4, SEMA4A, CTRC,
HSPA8P3, MC5R, NLGN3, ARHGAP44, RP11-179D22.1, RP11-293I14.2, FAM197Y8, AKR1B10P2, SPATA31D4, MIA2, DPPA3, EIF1P5, ZNF526, KRT18P16, SIRAL2, DDX18P1, RAD52, RP11-481H12.1, EIF3KP1, GSDMB, OCLM, CORIN, GLI1, KRT8P51, RP11-241I20.1,
TMOD4, UNC13A, RP11-428G5.7, KRT18P4, DENND6B, P2RY11, AC004158.1, MTSS1, GTF2IP12, SLC35G1, LRRC75A, CRPPA, RP11-495P10.9, PDZD8, ACKR1, CFAP58, FAM3C, RGPD4, WASHC5, SUMO2P1, DDX10, NIPA2, CH17-184J24.1, PCDHA10, RP11-358L22.2,
C2CD5, MRPS17P1, IL17B, SPINK8, ZDHHC17, ABCB5, SESTD1, GPR155, CTD-2651B20.5, AC016142.1, AC104981.1, AL133335.1, NANOGP1, AC018463.5, SRSF6, RCC1L, AC127391.3, AC007163.1, RCL1, MAFIP, TANC2, RPL17P41, TMEM209, FAM197Y2, ATAT1,
RP11-529A4.12, AC055733.1, ZNF684, NDUFB1P1, METTL8P1, LDHAL6DP, SYP, CTD-2410N18.1, PPIAP9, FLG2, ZNRF2, AL354828.2, VSTM4, AC083875.2, NKAPP1, CDS2, PBX3, PIP4K2A, MOBP, CFL1P1, RAB36, SMPDL3B, EIF2S2P5, SERINC1, RP11-55J15.2,
RLN2, PROC, RPL17P49, ZMAT4, ANKRD62, FAM222B, CDON, CACNB3, CRISPLD1, ZNF790, RP11-382D8.5, CDYL, TTLL11, SLC39A11, ZNF780A, FUT1, RP11-166J5.1, RP11-62C3.8, SMNDC1, RDH5, CCDC172, NIM1K, CTD-2547E10.6, FIGNL1, SP1
